protein retention in Golgi apparatus
Saccharomyces cerevisiae S288C, Gene Ontology annotations

The retention of proteins within the Golgi apparatus. Golgi-localized carbohydrate-modifying enzymes have a short N-terminal domain that faces the cytosol, a single transmembrane alpha helix, and a large C-terminal domain that faces the Golgi lumen and that contains the catalytic site. How the membrane-spanning alpha helix in a Golgi enzyme causes its localization and prevents its movement to the plasma membrane is not known.

Identifier: GO:0045053
Synonyms: protein-Golgi retention; retention of protein in Golgi
Parent terms: is a maintenance of protein location in cell; part of protein localization to Golgi apparatus
Aspect: biological process
Evidence codes: IGI genetic interaction; IMP mutant phenotype

Genes annotated directly (15):
- BRE5 (Bre5p): involved in, IGI with VPS74 PMID:32673164; IMP (has input KTR3) PMID:32673164; IMP (has input MNN4) PMID:32673164; IMP (has input OCH1) PMID:32673164; 1 more
- DID4 (ESCRT-III subunit protein DID4): involved in, IMP PMID:8649377
- OXR1 (Oxr1p): acts upstream of or within, IMP (has input STV1) PMID:38589611
- PEP8 (retromer subunit PEP8): involved in, IMP PMID:8649377
- SVP26 (Svp26p): involved in, IMP PMID:16107716
- UBP3 (mRNA-binding ubiquitin-specific protease UBP3): involved in, IGI with VPS74 (has input KTR3) PMID:32673164; IGI with VPS74 (has input MNN4) PMID:32673164; IMP (has input KTR3) PMID:32673164; IMP (has input MNN4) PMID:32673164; 2 more
- VPS1 (dynamin-like GTPase VPS1): involved in, IMP PMID:8649377
- VPS13 (membrane morphogenesis protein VPS13): involved in, IMP PMID:9314526
- VPS15 (ubiquitin-binding serine/threonine protein kinase VPS15): involved in, IMP PMID:8649377
- VPS27 (ESCRT-0 subunit protein VPS27): involved in, IMP PMID:8649377
- VPS35 (retromer subunit VPS35): involved in, IMP PMID:8649377
- VPS36 (ESCRT-II subunit protein VPS36): involved in, IMP PMID:8649377
- VPS4 (AAA family ATPase VPS4): involved in, IMP PMID:8649377
- VPS5 (sorting nexin 1): involved in, IMP PMID:8649377
- VPS74 (Vps74p): involved in, IMP PMID:18410729; IGI with UBP3 PMID:32673164; IGI with BRE5 (has input KTR3) PMID:32673164; IGI with BRE5 (has input MNN4) PMID:32673164; 4 more
